thyroid dyshormonogenesis 2A
Mus musculus, Alliance of Genome Resources disease annotations

A familial thyroid dyshormonogenesis that has material basis in homozygous or compound heterozygous mutation in TPO on chromosome 2p25.3.

Identifier: DOID:0112186
Synonyms: congenital hypothyroidism due to dyshormonogenesis 2A; deficiency of iodide peroxidase; genetic defect in thyroid hormonogenesis 2A; iodide peroxidase deficiency; TDH2A; thyroid peroxidase deficiency
Parent terms: is a autosomal recessive disease; is a familial thyroid dyshormonogenesis
Evidence codes: IEA electronic annotation

Associated genes (1):
- Tpo (thyroid peroxidase): implicated via orthology, IEA based on TPO (Hsa)
